Organism: Homo sapiens
Source: Gene Ontology annotations
Aspect: molecular function
Evidence codes: IBA biological aspect of ancestor

Genes annotated directly: enables, IBA (6):
- VN1R1 (vomeronasal 1 receptor 1)
- VN1R17P (vomeronasal 1 receptor 17 pseudogene)
- VN1R2 (vomeronasal 1 receptor 2)
- VN1R3 (vomeronasal 1 receptor 3)
- VN1R4 (vomeronasal 1 receptor 4)
- VN1R5 (vomeronasal 1 receptor 5 (gene/pseudogene))

GO term: pheromone binding
Binding to a pheromone, a substance, or characteristic mixture of substances, that is secreted and released by an organism and detected by a second organism of the same or a closely related species, in which it causes a specific reaction, such as a definite behavioral reaction or a developmental process.
Identifier: GO:0005550
Parent terms: is a odorant binding
